# Spinal_cord (part 1 of 4)

Organism: Homo sapiens
Source: Enrichr library Jensen TISSUES
Set type: genes or proteins expressed in a tissue or cell type
Resource: http://tissues.jensenlab.org/

Genes (11386):
A1BG, A1CF, A2M, AACS, AADACL2, AADAT, AAGAB, AAK1, AAMDC, AAMP, AAR2, AARS1, AARS2, AASDH, AASDHPPT, AASS, AATF, ABAT, ABCA1, ABCA10, ABCA13, ABCA2, ABCA3, ABCA5, ABCA6,
ABCA8, ABCA9, ABCB1, ABCB10, ABCB4, ABCB7, ABCB8, ABCB9, ABCC1, ABCC10, ABCC3, ABCC4, ABCC5, ABCC6, ABCC8, ABCC9, ABCD2, ABCD3, ABCD4, ABCE1, ABCF1, ABCF2, ABCF3, ABCG2, ABHD10,
ABHD11, ABHD12, ABHD12B, ABHD13, ABHD14A-ACY1, ABHD14B, ABHD15, ABHD16A, ABHD17A, ABHD17B, ABHD17C, ABHD2, ABHD3, ABHD4, ABHD5, ABHD6, ABHD8, ABI1, ABI2, ABI3, ABI3BP, ABITRAM, ABL1, ABL2, ABLIM1,
ABLIM2, ABLIM3, ABR, ABRACL, ABRAXAS2, ABTB1, ABTB2, ABTB3, AC026703, ACAA1, ACAA2, ACACA, ACACB, ACAD11, ACAD8, ACAD9, ACADL, ACADM, ACADS, ACADSB, ACADVL, ACAN, ACAP2, ACAP3, ACAT1,
ACAT2, ACBD3, ACBD4, ACBD5, ACBD6, ACBD7, ACCS, ACD, ACE, ACER3, ACHE, ACIN1, ACKR1, ACLY, ACO1, ACO2, ACOT1, ACOT11, ACOT13, ACOT2, ACOT7, ACOT8, ACOT9, ACOX1, ACOX3,
ACP1, ACP2, ACP5, ACP6, ACR, ACRV1, ACSBG1, ACSF2, ACSF3, ACSL1, ACSL3, ACSL4, ACSL5, ACSL6, ACSM5, ACSM6, ACSS1, ACSS2, ACSS3, ACTA1, ACTA2, ACTB, ACTBL2, ACTC1, ACTG1,
ACTG2, ACTL6A, ACTL6B, ACTL8, ACTN1, ACTN2, ACTN4, ACTR10, ACTR1A, ACTR1B, ACTR2, ACTR3, ACTR3B, ACTR3C, ACTR8, ACVR1, ACVR1B, ACVR2A, ACY1, ACY3, ACYP1, ACYP2, ADA, ADA2, ADAM10,
ADAM12, ADAM15, ADAM17, ADAM22, ADAM23, ADAM28, ADAM33, ADAM8, ADAM9, ADAMTS1, ADAMTS10, ADAMTS17, ADAMTS4, ADAMTS9, ADAMTSL1, ADAMTSL3, ADAMTSL4, ADAP2, ADAR, ADARB1, ADAT1, ADAT3, ADCK1, ADCK2, ADCY1,
ADCY10, ADCY2, ADCY3, ADCY4, ADCY5, ADCY6, ADCY7, ADCY8, ADCY9, ADCYAP1R1, ADD1, ADD2, ADD3, ADGB, ADGRA2, ADGRA3, ADGRB1, ADGRB2, ADGRB3, ADGRD1, ADGRE2, ADGRE3, ADGRE5, ADGRF3, ADGRF5,
ADGRG1, ADGRG4, ADGRL1, ADGRL2, ADGRL3, ADGRV1, ADH1A, ADH1B, ADH4, ADH5, ADH6, ADHFE1, ADI1, ADIPOQ, ADIPOR1, ADIPOR2, ADIRF, ADISSP, ADK, ADM, ADNP, ADNP2, ADO, ADORA1, ADORA2A,
ADORA3, ADPGK, ADPRH, ADPRM, ADPRS, ADRA1A, ADRA1D, ADRA2A, ADRA2B, ADRB2, ADRM1, ADSL, ADSS1, ADSS2, AEBP1, AEBP2, AFAP1, AFAP1L2, AFDN, AFF1, AFF2, AFF3, AFF4, AFG1L, AFG2A,
AFG3L2, AFM, AFTPH, AGA, AGAP1, AGAP10P, AGAP3, AGAP4, AGBL2, AGBL3, AGBL5, AGFG1, AGFG2, AGGF1, AGK, AGL, AGO1, AGO2, AGO3, AGO4, AGPAT1, AGPAT3, AGPAT4, AGPAT5, AGPS,
AGR2, AGR3, AGRN, AGT, AGTPBP1, AGTRAP, AHCTF1, AHCY, AHCYL1, AHCYL2, AHDC1, AHI1, AHNAK, AHNAK2, AHR, AHSA1, AHSA2P, AHSG, AHSP, AIDA, AIF1, AIF1L, AIFM1, AIFM3, AIG1,
AIM2, AIMP1, AIMP2, AIP, AJUBA, AK1, AK2, AK3, AK4, AK5, AK9, AKAP1, AKAP10, AKAP11, AKAP12, AKAP13, AKAP17A, AKAP19, AKAP3, AKAP6, AKAP7, AKAP8, AKAP8L, AKAP9, AKIRIN1,
AKIRIN2, AKNA, AKR1A1, AKR1B1, AKR1B10, AKR1B15, AKR1C1, AKR1C2, AKR1C3, AKR1C4, AKR1C8, AKR1D1, AKR1E2, AKR7A2, AKR7A3, AKT1, AKT1S1, AKT2, AKT3, AKTIP, ALAD, ALAS1, ALB, ALCAM, ALDH16A1,
ALDH18A1, ALDH1A1, ALDH1A2, ALDH1A3, ALDH1B1, ALDH1L1, ALDH1L2, ALDH2, ALDH3A1, ALDH3A2, ALDH3B2, ALDH4A1, ALDH5A1, ALDH6A1, ALDH7A1, ALDH9A1, ALDOA, ALDOB, ALDOC, ALG1, ALG10, ALG13, ALG2, ALG3, ALG5,
ALG6, ALG8, ALG9, ALKBH3, ALKBH5, ALKBH6, ALKBH7, ALKBH8, ALMS1, ALOX12B, ALOX5, ALOX5AP, ALPK2, ALPL, ALS2, ALS2CL, ALX4, ALYREF, AMACR, AMBP, AMBRA1, AMD1, AMDHD2, AMER2, AMFR,
AMH, AMIGO1, AMN, AMN1, AMOT, AMOTL1, AMOTL2, AMPD1, AMPD2, AMPD3, AMPH, AMT, AMY1A, AMY1B, AMY1C, AMY2A, AMY2B, AMZ2, ANAPC1, ANAPC11, ANAPC13, ANAPC16, ANAPC2, ANAPC4, ANAPC5,
ANAPC7, ANG, ANGEL2, ANGPT2, ANGPTL1, ANGPTL2, ANGPTL4, ANGPTL7, ANK1, ANK2, ANK3, ANKDD1A, ANKEF1, ANKFY1, ANKH, ANKIB1, ANKK1, ANKLE2, ANKMY2, ANKRD10, ANKRD12, ANKRD13A, ANKRD13B, ANKRD13C, ANKRD13D,
ANKRD17, ANKRD18A, ANKRD2, ANKRD26, ANKRD27, ANKRD28, ANKRD29, ANKRD30B, ANKRD31, ANKRD34C, ANKRD36, ANKRD36C, ANKRD37, ANKRD39, ANKRD40, ANKRD42, ANKRD44, ANKRD46, ANKRD49, ANKRD50, ANKRD52, ANKRD54, ANKRD6, ANKRD9, ANKS1A,
ANKS1B, ANKS6, ANKZF1, ANLN, ANO10, ANO2, ANO6, ANO7, ANO8, ANOS1, ANP32A, ANP32B, ANP32D, ANP32E, ANPEP, ANTKMT, ANTXR1, ANTXR2, ANXA1, ANXA11, ANXA13, ANXA2, ANXA3, ANXA4, ANXA5,
ANXA6, ANXA7, ANXA8, ANXA8L1, AOAH, AOC2, AOC3, AOPEP, AOX1, AP1B1, AP1G1, AP1M1, AP1M2, AP1S1, AP1S2, AP2A1, AP2A2, AP2B1, AP2M1, AP2S1, AP3B1, AP3B2, AP3D1, AP3M1, AP3M2,
AP3S1, AP3S2, AP4B1, AP4E1, AP4M1, AP5M1, AP5S1, AP5Z1, APBA1, APBA2, APBB1, APBB1IP, APBB2, APC, APC2, APCDD1, APCS, APEH, APEX1, APEX2, APH1A, APH1B, API5, APIP, APLN,
APLNR, APLP1, APLP2, APMAP, APOA1, APOA2, APOA4, APOB, APOBEC2, APOBEC3C, APOBEC3D, APOC1, APOC2, APOC3, APOD, APOE, APOF, APOH, APOL1, APOL2, APOL6, APOLD1, APOM, APOO, APOOL,
APP, APPBP2, APPL1, APPL2, APRT, APTX, AQP1, AQP11, AQP3, AQP4, AQP6, AQR, AR, ARAF, ARAP1, ARAP2, ARB2A, ARCN1, AREL1, ARF1, ARF3, ARF4, ARF5, ARF6, ARFGAP1,
ARFGAP2, ARFGAP3, ARFGEF1, ARFGEF2, ARFGEF3, ARFIP1, ARFIP2, ARFRP1, ARG1, ARG2, ARGLU1, ARHGAP1, ARHGAP10, ARHGAP12, ARHGAP17, ARHGAP18, ARHGAP19, ARHGAP20, ARHGAP21, ARHGAP22, ARHGAP23, ARHGAP24, ARHGAP25, ARHGAP26, ARHGAP27,
ARHGAP28, ARHGAP29, ARHGAP30, ARHGAP31, ARHGAP32, ARHGAP33, ARHGAP35, ARHGAP36, ARHGAP39, ARHGAP4, ARHGAP42, ARHGAP44, ARHGAP45, ARHGAP5, ARHGDIA, ARHGDIB, ARHGDIG, ARHGEF1, ARHGEF10, ARHGEF10L, ARHGEF11, ARHGEF12, ARHGEF16, ARHGEF17, ARHGEF18,
ARHGEF2, ARHGEF26, ARHGEF3, ARHGEF37, ARHGEF38, ARHGEF4, ARHGEF40, ARHGEF5, ARHGEF6, ARHGEF7, ARHGEF9, ARID1A, ARID4A, ARID4B, ARID5A, ARID5B, ARIH1, ARIH2, ARL1, ARL10, ARL11, ARL13B, ARL14EP, ARL17B, ARL2,
ARL2BP, ARL3, ARL4C, ARL4D, ARL5A, ARL5B, ARL5C, ARL6IP1, ARL6IP4, ARL6IP5, ARL6IP6, ARL8A, ARL8B, ARLN, ARMC1, ARMC10, ARMC2, ARMC6, ARMC7, ARMC8, ARMC9, ARMCX1, ARMCX2, ARMCX3, ARMCX6,
ARMH3, ARNT, ARNT2, ARPC1A, ARPC2, ARPC3, ARPC4, ARPC5, ARPC5L, ARPIN, ARPP19, ARRB1, ARRB2, ARRDC1, ARRDC1-AS1, ARRDC2, ARRDC3, ARRDC4, ARSA, ARSB, ARSD, ART3, ART4, ART5, ARTN,
ARV1, ARVCF, ARX, ASAH1, ASAP1, ASAP2, ASAP3, ASB1, ASB3, ASB6, ASB8, ASCC1, ASCC2, ASCC3, ASCL1, ASF1A, ASH1L, ASH2L, ASIC1, ASIC3, ASIC4, ASL, ASMTL, ASNS, ASNSD1,
ASPA, ASPH, ASPHD1, ASPM, ASPN, ASPNAT, ASPRV1, ASPSCR1, ASRGL1, ASS1, ASTE1, ASTN1, ASTN2, ASXL1, ASXL2, ATAD1, ATAD2B, ATAD3A, ATAD3B, ATAD3C, ATAD5, ATAT1, ATCAY, ATE1, ATF1,
ATF2, ATF3, ATF4, ATF5, ATF6, ATF7, ATF7IP, ATF7IP2, ATG101, ATG12, ATG14, ATG16L1, ATG16L2, ATG2A, ATG2B, ATG3, ATG4A, ATG4B, ATG4C, ATG4D, ATG5, ATG7, ATG9A, ATIC, ATL1,
ATL2, ATL3, ATM, ATN1, ATOH7, ATOSA, ATOSB, ATOX1, ATP10A, ATP10B, ATP10D, ATP11A, ATP11AUN, ATP11B, ATP12A, ATP13A1, ATP13A2, ATP13A4, ATP1A1, ATP1A2, ATP1A3, ATP1A4, ATP1B1, ATP1B2, ATP1B3,
ATP2A1, ATP2A2, ATP2A3, ATP2B1, ATP2B2, ATP2B3, ATP2B4, ATP2C1, ATP2C2, ATP4A, ATP5F1A, ATP5F1B, ATP5F1C, ATP5F1D, ATP5F1E, ATP5F1EP2, ATP5IF1, ATP5MC1, ATP5MC2, ATP5MC3, ATP5ME, ATP5MF, ATP5MG, ATP5MJ, ATP5MK,
ATP5PB, ATP5PD, ATP5PF, ATP5PO, ATP6AP1, ATP6AP2, ATP6V0A1, ATP6V0A2, ATP6V0A4, ATP6V0B, ATP6V0C, ATP6V0D1, ATP6V0E1, ATP6V0E2, ATP6V1A, ATP6V1B1, ATP6V1B2, ATP6V1C1, ATP6V1C2, ATP6V1D, ATP6V1E1, ATP6V1F, ATP6V1G1, ATP6V1G2, ATP6V1H,
ATP7A, ATP8A1, ATP8A2, ATP8B2, ATP8B4, ATP9A, ATP9B, ATPAF1, ATPAF2, ATR, ATRAID, ATRIP, ATRN, ATRNL1, ATRX, ATXN1, ATXN10, ATXN2L, ATXN3, ATXN7, ATXN7L3, AUH, AUP1, AURKAIP1, AURKB,
AUTS2, AVEN, AVIL, AVL9, AVPI1, AXDND1, AXIN2, AXL, AZGP1, AZI2, AZIN1, AZIN2, AZU1, B1H0U8, B2M, B3GALNT1, B3GALNT2, B3GALT2, B3GALT6, B3GAT1, B3GAT2, B3GAT3, B3GNT1, B3GNT4, B3GNT5,
B3GNT6, B3GNT7, B4GALNT1, B4GALNT2, B4GALT1, B4GALT2, B4GALT3, B4GALT4, B4GALT5, B4GALT6, B4GALT7, B9D1, BAALC, BABAM1, BABAM2, BACE1, BACE2, BACH1, BAD, BAG1, BAG2, BAG3, BAG4, BAG5, BAG6,
BAHD1, BAIAP2, BAIAP2L1, BAIAP3, BAMBI, BANF1, BANP, BAP1, BARD1, BARHL1, BASP1, BAX, BAZ1A, BAZ1B, BAZ2A, BAZ2B, BBC3, BBOF1, BBOX1, BBS1, BBS10, BBS2, BBS4, BBS5, BBS7,
BBS9, BBX, BCAM, BCAN, BCAP29, BCAP31, BCAR1, BCAR3, BCAS1, BCAS2, BCAS3, BCAT1, BCAT2, BCCIP, BCKDHA, BCKDHB, BCKDK, BCL2, BCL2L1, BCL2L11, BCL2L13, BCL2L2, BCL3, BCL6, BCL7A,
BCL7B, BCL7C, BCL9L, BCLAF1, BCOR, BCORL1, BCR, BCS1L, BDH1, BDH2, BDKRB2, BDP1, BECN1, BEND5, BEND6, BEST1, BET1L, BEX1, BEX2, BEX3, BEX4, BFAR, BGLAP, BGN, BHLHE40,
BHLHE41, BHMT, BICC1, BICD1, BICD2, BICRA, BICRAL, BID, BIN1, BIN2, BIN3, BIRC2, BIRC3, BIRC6, BIVM, BKGD, BLCAP, BLK, BLMH, BLNK, BLOC1S1, BLOC1S2, BLOC1S3, BLOC1S6, BLTP1,
BLTP2, BLTP3A, BLTP3B, BLVRA, BLVRB, BLZF1, BMAL1, BMERB1, BMI1, BMP1, BMP2, BMP2K, BMP7, BMP8B, BMPR1A, BMPR1B, BMPR2, BMS1, BNC2, BNIP1, BNIP2, BNIP3, BNIP3L, BNIP5, BOC,
BOD1L1, BOK, BOLA2, BOLA2B, BOLA3, BORCS5, BORCS6, BORCS7, BORCS8-MEF2B, BPGM, BPHL, BPIFA3, BPNT1, BPNT2, BPTF, BRAF, BRAP, BRAT1, BRCA1, BRCA2, BRCC3, BRD1, BRD10, BRD2, BRD3,
BRD4, BRD7, BRD8, BRD9, BRDT, BRF1, BRI3, BRI3BP, BRICD5, BRINP1, BRIX1, BROX, BRPF1, BRPF3, BRSK1, BRSK2, BRWD1, BRWD3, BSCL2, BSDC1, BSG, BSN, BSPRY, BST1, BST2,
BTAF1, BTBD1, BTBD10, BTBD2, BTBD3, BTBD6, BTBD7, BTBD8, BTD, BTF3, BTF3L4, BTG1, BTG2, BTG3, BTK, BTN2A1, BTN2A2, BTN3A1, BTN3A2, BTN3A3, BTNL9, BUB3, BUD13, BUD23, BUD31,
BYSL, BZW1, BZW2, C10orf62, C10orf90, C11orf24, C11orf58, C11orf65, C11orf68, C11orf71, C12orf43, C12orf57, C12orf76, C14orf119, C14orf132, C15orf40, C16orf89, C17orf58, C17orf75, C18ORF21, C18orf32, C19orf25, C19orf33, C19orf44, C19orf47,
C1GALT1, C1orf105, C1orf115, C1orf141, C1orf162, C1orf167, C1orf198, C1orf220, C1orf226, C1orf50, C1orf52, C1orf54, C1orf56, C1QA, C1QB, C1QBP, C1QC, C1QL1, C1QTNF3, C1QTNF4, C1QTNF8, C1R, C1S, C2, C20orf96,
C21orf91, C22orf39, C22orf46P, C2CD2, C2CD2L, C2CD3, C2CD5, C2orf15, C2orf42, C3, C3AR1, C3orf38, C4A, C4B, C4BPA, C4BPB, C4orf33, C5, C5AR1, C5AR2, C5orf15, C5orf22, C5orf24, C5orf34, C6,
C6orf120, C6orf136, C6orf62, C6orf89, C7, C7orf25, C8A, C8B, C8G, C8orf33, C8orf34, C8orf44, C8orf58, C8orf82, C9, C9orf78, CA1, CA11, CA14, CA2, CA3, CA4, CA5B, CA8, CAAP1,
CAB39, CAB39L, CABCOCO1, CABLES2, CABP1, CABYR, CACFD1, CACHD1, CACNA1A, CACNA2D1, CACNA2D2, CACNA2D4, CACNB1, CACNB3, CACNG6, CACNG7, CACTIN, CACUL1, CACYBP, CAD, CADM1, CADM2, CADM3, CADM4, CADPS,
CADPS2, CAGE1, CALB1, CALB2, CALCOCO1, CALCOCO2, CALCRL, CALD1, CALHM2, CALHM3, CALHM5, CALM1, CALM2, CALM3, CALML3, CALML4, CALR, CALU, CAMK1, CAMK1D, CAMK2A, CAMK2D, CAMK2G, CAMK2N1, CAMK2N2,
CAMKK1, CAMKK2, CAMKMT, CAMKV, CAMLG, CAMSAP1, CAMSAP2, CAMSAP3, CAMTA1, CAMTA2, CAND1, CAND2, CANT1, CANX, CAP1, CAP2, CAPG, CAPN1, CAPN14, CAPN2, CAPN5, CAPN7, CAPN8, CAPNS1, CAPRIN1,
CAPRIN2, CAPS, CAPZA1, CAPZA2, CAPZB, CARD14, CARD19, CARD9, CARF, CARHSP1, CARM1, CARMIL1, CARMIL2, CARNMT1, CARNS1, CARS1, CARS2, CARTPT, CASC3, CASD1, CASK, CASKIN1, CASKIN2, CASP1, CASP2,
CASP3, CASP4, CASP8, CASP9, CASQ1, CASQ2, CASS4, CAST, CASTOR1, CASTOR3P, CASZ1, CAT, CATSPERT, CATSPERZ, CAV1, CAV2, CAV3, CAVIN1, CAVIN2, CAVIN3, CBARP, CBFA2T2, CBFB, CBL, CBLB,
CBLL1, CBLN1, CBR1, CBR3, CBR4, CBS, CBX1, CBX3, CBX4, CBX5, CBX6, CBX7, CBY1, CC2D1A, CC2D1B, CC2D2A, CCAR1, CCAR2, CCDC102A, CCDC106, CCDC107, CCDC112, CCDC116, CCDC12, CCDC120,
CCDC121, CCDC124, CCDC125, CCDC127, CCDC13, CCDC134, CCDC136, CCDC138, CCDC14, CCDC142, CCDC146, CCDC149, CCDC152, CCDC158, CCDC167, CCDC171, CCDC174, CCDC175, CCDC180, CCDC181, CCDC182, CCDC183, CCDC184, CCDC186, CCDC191,
CCDC22, CCDC24, CCDC25, CCDC28A, CCDC3, CCDC30, CCDC32, CCDC34, CCDC43, CCDC47, CCDC50, CCDC51, CCDC57, CCDC59, CCDC6, CCDC60, CCDC68, CCDC7, CCDC71, CCDC77, CCDC78, CCDC82, CCDC85A, CCDC85B, CCDC86,
CCDC88A, CCDC88B, CCDC9, CCDC90B, CCDC91, CCDC92, CCDC93, CCDC97, CCL15-CCL14, CCL18, CCL2, CCL21, CCL24, CCL3L1, CCL4, CCM2, CCN1, CCN2, CCN3, CCN4, CCNB1IP1, CCNC, CCND1, CCND2, CCND3,
CCNDBP1, CCNE1, CCNG1, CCNG2, CCNH, CCNI, CCNK, CCNL1, CCNL2, CCNT1, CCNY, CCNYL1, CCPG1, CCR1, CCS, CCSAP, CCSER1, CCSER2, CCT2, CCT3, CCT4, CCT5, CCT6A, CCT6B, CCT7,
CCT8, CCZ1, CCZ1B, CD109, CD14, CD151, CD163, CD163L1, CD164, CD177, CD1E, CD2, CD200, CD22, CD248, CD27, CD276, CD2AP, CD2BP2, CD300A, CD300E, CD302, CD320, CD33, CD34,
CD36, CD37, CD38, CD4, CD40, CD44, CD46, CD47, CD53, CD55, CD58, CD59, CD5L, CD63, CD68, CD70, CD74, CD79B, CD81, CD82, CD83, CD84, CD86, CD9, CD93,
CD96, CD99, CD99L2, CDC123, CDC14A, CDC14B, CDC16, CDC20, CDC23, CDC25B, CDC26, CDC27, CDC34, CDC37, CDC40, CDC42, CDC42BPA, CDC42BPB, CDC42EP1, CDC42EP2, CDC42EP3, CDC42EP4, CDC42EP5, CDC42SE1, CDC42SE2,
CDC45, CDC50A, CDC5L, CDC73, CDCA3, CDH1, CDH10, CDH11, CDH13, CDH15, CDH19, CDH2, CDH20, CDH23, CDH26, CDH4, CDH5, CDH6, CDH7, CDHR5, CDIN1, CDIP1, CDIPT, CDK10, CDK11A,
CDK12, CDK13, CDK14, CDK15, CDK16, CDK17, CDK18, CDK19, CDK2, CDK20, CDK4, CDK5, CDK5R1, CDK5R2, CDK5RAP1, CDK5RAP2, CDK5RAP3, CDK6, CDK8, CDK9, CDKL2, CDKL3, CDKL5, CDKN1A, CDKN1B,
CDKN1C, CDKN2B, CDKN2C, CDO1, CDON, CDR2, CDR2L, CDRT4, CDS2, CDV3, CDYL, CEACAM1, CEACAM4, CEACAM8, CEBPB, CEBPD, CEBPE, CEBPG, CECR2, CELF1, CELF2, CELF6, CELSR2, CEMIP, CEMIP2,
CENATAC, CEND1, CENPA, CENPB, CENPC, CENPE, CENPF, CENPL, CENPN, CENPT, CENPV, CEP120, CEP126, CEP15, CEP152, CEP162, CEP164, CEP170, CEP170B, CEP192, CEP20, CEP250, CEP290, CEP295, CEP350,
CEP41, CEP57, CEP57L1, CEP68, CEP70, CEP78, CEP85, CEP89, CEP97, CEPT1, CERCAM, CERK, CERS1, CERS2, CERS4, CERS5, CERS6, CERT1, CES1, CES2, CETN2, CFAP161, CFAP20, CFAP210, CFAP251,
CFAP263, CFAP298, CFAP36, CFAP410, CFAP418, CFAP44, CFAP53, CFAP54, CFAP61, CFAP68, CFAP70, CFAP97, CFB, CFC1, CFD, CFDP1, CFH, CFHR1, CFHR2, CFHR3, CFHR5, CFI, CFL1, CFL2, CFLAR,
CFTR, CGGBP1, CGN, CGNL1, CGREF1, CH25H, CHAD, CHADL, CHAMP1, CHCHD2, CHCHD3, CHCHD4, CHCHD6, CHCHD7, CHD1, CHD1L, CHD2, CHD3, CHD4, CHD5, CHD8, CHD9, CHDH, CHERP, CHFR,
CHGA, CHGB, CHI3L1, CHI3L2, CHIC2, CHID1, CHKA, CHL1, CHLSN, CHM, CHML, CHMP1A, CHMP2A, CHMP2B, CHMP3, CHMP4A, CHMP4B, CHMP4C, CHMP5, CHMP6, CHMP7, CHN1, CHN2, CHODL, CHORDC1,
CHP1, CHPF, CHPF2, CHPT1, CHRAC1, CHRD, CHRM1, CHRNA4, CHST1, CHST10, CHST14, CHST15, CHST2, CHST3, CHST5, CHST6, CHST9, CHSY1, CHTF18, CHTF8, CHTOP, CHUK, CHURC1-FNTB, CIAO1, CIAO2A,
CIAO2B, CIAO3, CIAPIN1, CIART, CIB1, CIBAR1, CIBAR2, CIC, CIDEB, CIITA, CILK1, CILP, CIMAP1D, CIMAP3, CIMIP4, CINP, CIP2A, CIPC, CIRBP, CIRSR, CISD1, CISD2, CISD3, CIT, CITED2,
CIZ1, CKAP2, CKAP4, CKAP5, CKB, CKM, CKMT1A, CKMT1B, CKMT2, CKS1B, CLASP1, CLASP2, CLASRP, CLCA1, CLCA4, CLCC1, CLCN2, CLCN3, CLCN4, CLCN5, CLCN6, CLCN7, CLCNKB, CLDN1, CLDN10,
CLDN11, CLDN12, CLDN14, CLDN19, CLDN5, CLDND1, CLDND2, CLEC11A, CLEC16A, CLEC18A, CLEC1A, CLEC2B, CLEC2L, CLEC3B, CLEC4F, CLGN, CLHC1, CLIC1, CLIC2, CLIC4, CLIC5, CLIC6, CLINT1, CLIP1, CLIP2,
CLIP3, CLIP4, CLK1, CLK2, CLK3, CLK4, CLMN, CLMP, CLN3, CLN5, CLN6, CLN8, CLNS1A, CLOCK, CLPB, CLPP, CLPTM1, CLPTM1L, CLPX, CLSTN1, CLSTN2, CLSTN3, CLTA, CLTB, CLTC,
CLTCL1, CLU, CLUH, CLVS1, CLVS2, CLYBL, CMA1, CMAS, CMBL, CMC1, CMC2, CMC4, CMIP, CMKLR1, CMPK1, CMPK2, CMSS1, CMTM1, CMTM3, CMTM4, CMTM5, CMTM6, CMTM7, CMTR1, CMYA5,
CNBP, CNDP1, CNDP2, CNIH1, CNIH2, CNIH4, CNKSR2, CNKSR3, CNN1, CNN2, CNN3, CNNM2, CNNM3, CNOT1, CNOT10, CNOT11, CNOT12, CNOT2, CNOT3, CNOT4, CNOT6L, CNOT7, CNOT8, CNOT9, CNP,
CNPPD1, CNPY2, CNPY3, CNPY4, CNRIP1, CNTF, CNTFR, CNTLN, CNTN1, CNTN2, CNTNAP1, CNTNAP2, CNTNAP4, CNTROB, COA3, COA4, COA5, COA6, COASY, COBL, COBLL1, COCH, COG1, COG2, COG3,
COG4, COG5, COG6, COG7, COG8, COIL, COL11A1, COL11A2, COL12A1, COL14A1, COL15A1, COL16A1, COL18A1, COL1A1, COL1A2, COL21A1, COL28A1, COL3A1, COL4A1, COL4A2, COL4A3, COL4A5, COL4A6, COL6A1, COL6A2,
COL6A3, COL8A1, COL8A2, COL9A2, COL9A3, COLEC12, COLGALT1, COLGALT2, COMMD1, COMMD10, COMMD2, COMMD3, COMMD4, COMMD6, COMMD7, COMMD8, COMMD9, COMP, COMT, COPA, COPB1, COPB2, COPE, COPG1, COPG2,
COPRS, COPS2, COPS3, COPS4, COPS5, COPS6, COPS7A, COPS7B, COPS8, COPS9, COPZ1, COPZ2, COQ10B, COQ3, COQ4, COQ6, COQ7, COQ8A, COQ8B, COQ9, CORO1A, CORO1B, CORO1C, CORO2A, CORO2B,
CORO6, CORO7-PAM16, COTL1, COX11, COX15, COX16, COX17, COX19, COX20, COX4I1, COX5A, COX5B, COX6A1, COX6A1P2, COX6A2, COX6B1, COX6C, COX7A1, COX7A2, COX7A2L, COX7B, COX7C, COX8A, COXFA4, CP,
CPA3, CPAMD8, CPB2, CPD, CPE, CPEB1, CPEB2, CPEB3, CPEB4, CPLANE1, CPLX1, CPLX2, CPM, CPN1, CPN2, CPNE1, CPNE2, CPNE3, CPNE4, CPNE5, CPNE6, CPNE7, CPNE8, CPNE9, CPO,
CPOX, CPPED1, CPQ, CPS1, CPSF1, CPSF2, CPSF3, CPSF4, CPSF6, CPSF7, CPT1A, CPT1B, CPT1C, CPT2, CPTP, CPVL, CPXM1, CPXM2, CRABP1, CRABP2, CRADD, CRAMP1, CRAT, CRB2, CRBN,
CREB1, CREB3, CREB3L2, CREB5, CREBBP, CREBL2, CREBRF, CREG1, CRELD1, CREM, CRIM1, CRIP1, CRIP2, CRIPT, CRISPLD1, CRISPLD2, CRK, CRKL, CRLF1, CRLF3, CRMP1, CRNKL1, CROCC, CROT, CRP,
CRPPA, CRTAC1, CRTAP, CRTC1, CRTC2, CRTC3, CRY1, CRY2, CRYAA, CRYAB, CRYBA2, CRYBB2, CRYBG3, CRYGD, CRYGS, CRYL1, CRYM, CRYZ, CRYZL1, CS, CSAD, CSDC2, CSDE1, CSE1L, CSF1,
CSF1R, CSF2RB, CSF3, CSF3R, CSGALNACT1, CSGALNACT2, CSK, CSNK1A1, CSNK1D, CSNK1E, CSNK1G1, CSNK1G2, CSNK1G3, CSNK2A1, CSNK2A2, CSNK2B, CSPG4, CSPG5, CSRNP1, CSRNP2, CSRP1, CSRP2, CST3, CST4, CSTB,
CSTF1, CSTF2T, CSTF3, CSTPP1, CTAGE1, CTAGE4, CTAGE8, CTAGE9, CTBP1, CTBP2, CTBS, CTC1, CTCF, CTDNEP1, CTDP1, CTDSP2, CTDSPL, CTDSPL2, CTH, CTHRC1, CTNNA1, CTNNA2, CTNNA3, CTNNAL1, CTNNB1,
CTNNBIP1, CTNNBL1, CTNND1, CTNND2, CTNS, CTPS1, CTPS2, CTR9, CTRC, CTSA, CTSB, CTSC, CTSD, CTSF, CTSG, CTSH, CTSK, CTSL, CTSS, CTSZ, CTTN, CTTNBP2, CTTNBP2NL, CUEDC2, CUL1,
CUL2, CUL3, CUL4A, CUL4B, CUL5, CUL9, CUTA, CUTC, CUX1, CWC22, CWC25, CWC27, CWF19L1, CWF19L2, CX3CL1, CX3CR1, CXADR, CXCL1, CXCL12, CXCL14, CXCL16, CXCL2, CXCL3, CXCL8, CXCR4,
CXorf38, CXorf66, CXXC5, CYB561, CYB561A3, CYB561D2, CYB5A, CYB5B, CYB5D1, CYB5D2, CYB5R1, CYB5R2, CYB5R3, CYBA, CYBB, CYBC1, CYBRD1, CYC1, CYCS, CYFIP1, CYFIP2, CYGB, CYLD, CYP17A1, CYP1B1,
CYP20A1, CYP21A2, CYP26B1, CYP27A1, CYP2D6, CYP2E1, CYP2J2, CYP2S1, CYP2U1, CYP2W1, CYP46A1, CYP4F11, CYP4F12, CYP4F2, CYP4F22, CYP4F3, CYP4X1, CYP4Z1, CYP51A1, CYP7B1, CYREN, CYRIA, CYRIB, CYSLTR1, CYSTM1,
CYTH1, CYTH2, CYTH3, CYTH4, CYTIP, CZIB, D2HGDH, D6RB28, D6REZ9, DAAM1, DAAM2, DAB2, DAB2IP, DACH1, DACT1, DACT3, DAD1, DAG1, DAGLA, DAGLB, DALRD3, DAO, DAP, DAP3, DAPK1,
DAPK3, DARS1, DARS2, DAXX, DAZAP1, DAZL, DBF4B, DBI, DBN1, DBNDD1, DBNDD2, DBNL, DBP, DBR1, DBT, DCAF1, DCAF10, DCAF11, DCAF12, DCAF12L1, DCAF15, DCAF16, DCAF4L1, DCAF5, DCAF6,
DCAF7, DCAF8, DCAKD, DCBLD2, DCD, DCHS1, DCK, DCLK1, DCLK2, DCLK3, DCLRE1B, DCN, DCP1B, DCP2, DCPH1, DCPS, DCTD, DCTN1, DCTN2, DCTN3, DCTN4, DCTN5, DCTN6, DCTPP1, DCUN1D1,
DCUN1D2, DCUN1D3, DCUN1D4, DCUN1D5, DCX, DCXR, DDA1, DDAH1, DDAH2, DDB1, DDB2, DDHD1, DDHD2, DDI1, DDI2, DDIT3, DDIT4, DDIT4L, DDOST, DDR1, DDR2, DDRGK1, DDT, DDTL, DDX1,
DDX10, DDX17, DDX18, DDX19A, DDX19B, DDX21, DDX23, DDX24, DDX25, DDX27, DDX39A, DDX39B, DDX3X, DDX3Y, DDX4, DDX41, DDX42, DDX46, DDX47, DDX49, DDX5, DDX50, DDX52, DDX54, DDX56,
DDX6, DDX60, DECR1, DECR2, DEDD, DEDD2, DEF8, DEFA1, DEFA1B, DEFA3, DEFA5, DEFB103B, DEFB114, DEFB125, DEGS1, DEK, DELE1, DENND10, DENND1B, DENND2A, DENND2B, DENND3, DENND4A, DENND4B, DENND4C,
DENND5A, DENND5B, DENND6A, DENR, DEPDC1, DEPP1, DEPTOR, DERA, DERL1, DERL2, DES, DESI1, DET1, DFFA, DGCR2, DGCR6, DGCR8, DGKA, DGKB, DGKD, DGKE, DGKG, DGKI, DGKQ, DGKZ,
DGLUCY, DGUOK, DHCR24, DHCR7, DHDDS, DHFR, DHFR2, DHH, DHODH, DHPS, DHRS1, DHRS11, DHRS12, DHRS13, DHRS2, DHRS3, DHRS4, DHRS4L2, DHRS7, DHRS7B, DHRSX, DHTKD1, DHX15, DHX16, DHX29,
DHX30, DHX33, DHX34, DHX35, DHX36, DHX38, DHX40, DHX57, DHX8, DHX9, DIABLO, DIAPH1, DIAPH2, DICER1, DIDO1, DIMT1, DIP2A, DIP2B, DIP2C, DIP2C-AS1, DIPK2A, DIPK2B, DIRAS1, DIRAS2, DIS3,
DIS3L, DIS3L2, DISP1, DISP2, DIXDC1, DKC1, DKFZP667F0711, DKK3, DLAT, DLC1, DLD, DLG1, DLG2, DLG3, DLG4, DLG5, DLGAP4, DLK2, DLL3, DLST, DLX6, DMAC1, DMAC2, DMAC2L, DMAP1,
DMBT1, DMD, DMGDH, DMKN, DMPK, DMRTA1, DMRTA2, DMTN, DMWD, DMXL1, DMXL2, DNA2, DNAAF1, DNAAF10, DNAAF2, DNAAF5, DNAAF9, DNAH1, DNAH10, DNAH11, DNAH17, DNAH2, DNAH3, DNAH5, DNAH7,
DNAH8, DNAH9, DNAI4, DNAI7, DNAJA1, DNAJA2, DNAJA3, DNAJA4, DNAJB1, DNAJB11, DNAJB12, DNAJB14, DNAJB2, DNAJB4, DNAJB5, DNAJB6, DNAJB8, DNAJB9, DNAJC1, DNAJC10, DNAJC11, DNAJC12, DNAJC13, DNAJC15, DNAJC16,
DNAJC17, DNAJC18, DNAJC19, DNAJC21, DNAJC25, DNAJC25-GNG10, DNAJC27, DNAJC3, DNAJC30, DNAJC5, DNAJC6, DNAJC7, DNAJC8, DNAJC9, DNALI1, DNASE1, DNASE1L1, DNASE1L2, DNASE1L3, DNASE2, DNER, DNHD1, DNM1, DNM1L, DNM2,
DNM3, DNMBP, DNMT1, DNMT3A, DNPEP, DNPH1, DNTTIP1, DNTTIP2, DOC2A, DOC2B, DOCK1, DOCK10, DOCK11, DOCK2, DOCK3, DOCK4, DOCK5, DOCK7, DOCK8, DOCK9, DOHH, DOLPP1, DONSON, DOP1B, DPAGT1,
DPCD, DPF2, DPH1, DPH5, DPH6, DPH7, DPM1, DPM2, DPM3, DPP10, DPP6, DPP7, DPP8, DPP9, DPT, DPY19L1, DPY19L2, DPY19L3, DPY19L4, DPY30, DPYS, DPYSL2, DPYSL3, DPYSL4, DPYSL5,
DR1, DRAM2, DRAP1, DRAXIN, DRC5, DRC7, DRD5, DRG1, DRG2, DROSHA, DRP2, DSC1, DSC2, DSC3, DSCAML1, DSCR4, DSE, DSEL, DSG1, DSP, DST, DSTN, DSTYK, DTD1, DTD2,
DTNA, DTNB, DTNBP1, DTWD2, DTX1, DTX2, DTX3, DTX3L, DTX4, DTYMK, DUOX2, DUS1L, DUS3L, DUSP1, DUSP11, DUSP12, DUSP13B, DUSP14, DUSP15, DUSP16, DUSP22, DUSP23, DUSP26, DUSP3, DUSP5,
DUSP6, DUSP7, DUSP9, DUT, DVL1, DVL2, DVL3, DXO, DYM, DYNC1H1, DYNC1I1, DYNC1I2, DYNC1LI1, DYNC1LI2, DYNC2H1, DYNC2I1, DYNC2I2, DYNC2LI1, DYNLL1, DYNLL2, DYNLRB1, DYNLRB2, DYNLT1, DYNLT2B, DYNLT3,
DYRK1A, DYRK1B, DYRK2, DYRK3, DYRK4, DYSF, DZIP1, DZIP1L, DZIP3, E2F1, E2F4, E4F1, E7ENX8, E7EQU4, E9PAM4, EAF1, EAPP, EARS2, EBAG9, EBF1, EBF3, EBF4, EBNA1BP2, EBP, ECD,
ECE1, ECE2, ECEL1, ECH1, ECHDC1, ECHDC2, ECHS1, ECI1, ECI2, ECM1, ECM2, ECPAS, ECRG4, ECSIT, ECT2L, EDC3, EDC4, EDEM3, EDF1, EDIL3, EDN3, EDNRB, EDRF1, EEA1, EED
